GO term: protein insertion into plasma membrane
Species: Mus musculus
Database: Gene Ontology annotations
Description: The process that results in the incorporation of a protein into a plasma membrane. Incorporation in this context means having some part or covalently attached group that is inserted into the the hydrophobic region of one or both bilayers.
Identifier: GO:0098737
Parent terms: is a protein insertion into membrane
Aspect: biological process
Evidence codes: IBA biological aspect of ancestor; IEA electronic annotation; IMP mutant phenotype; ISO sequence orthology; ISS sequence or structural similarity

Genes annotated directly (2):
- Mal (myelin and lymphocyte protein, T cell differentiation protein): involved in, IMP PMID:22323295; ISS; IBA; IEA; 1 more
- Pick1 (protein interacting with C kinase 1): involved in, ISO
